# ZNF212 (zinc finger protein 212)

Organism: Homo sapiens
Source: ChEA3 tissue library, osteoblast
Content: genes co-expressed with the factor in samples of this tissue

Co-expressed genes (300):
ETS2, WDR45B, N4BP3, AKR7A3, FERMT3, KLHL26, SLCO4A1, UBE2O, GRK2, BRD9, BRD2, PODXL, SH2B2, NR1D1, GPAT3, CAMKK1, VPS33B, SIN3A, KCNH3, PKP3, PXN, LDHA, TENT4A, CSPG5, GRAP,
MEPCE, UPF1, FRS3, GJC2, HIC2, APLN, DDX12P, C21orf58, SRRT, CRKL, GPI, RP11-22B23.1, SLN, TMEM74B, SOST, HLA-G, SEMA4B, CNPPD1, RALGDS, MCHR1, EFNA3, MMP10, MED24, PHF13, TMEM86B,
STK35, PAQR9, RAB40C, CAPN15, PFKFB4, NEMP1, IQGAP3, CPNE5, NAGS, ZBTB17, SYNGR3, PTPN9, RELA, MANEAL, NPTX1, OR1J2, GLYATL1, PLIN2, PPP6R1, ALOXE3, ADCYAP1R1, DNAAF3, ATG9B, FLNC, RELT,
MAP2K1, PAGE2B, TMEM39B, TATDN2, PFKFB3, PGAM1, ELFN2, ATP2A3, ZSWIM5, TBC1D10B, NRIP3, CDCA2, CASKIN1, WDR90, PANK4, CD44, JAKMIP1, ALDOA, TRIM28, SNAPC4, TSKU, TSKS, CLEC9A, FZR1, EGLN3,
PGK1, WNT9A, CIT, ACKR3, OSCAR, STC1, NEURL1B, SEMA4C, CTB-60B18.10, CAPN5, SART3, RAB20, EPOR, RP11-155G14.5, SMG6, ECEL1, PTGS1, HLA-J, UNK, CCAR2, C2orf72, CNOT8, SCNN1B, KBTBD2, NCKIPSD,
MED15, NAXD, DIO3, CPSF7, ANGPTL4, CHTF18, DHX38, EIF4H, UNKL, ABL1, KISS1R, MYBPC2, CKB, RHCG, PFKL, ANPEP, DDX41, SETD1A, ITGA6, RPRD1B, BMP6, NELFB, OR1J4, PGRMC1, SOAT2,
ESPL1, ADGRG1, HMOX1, ENO1, MIEF2, GLYATL2, DNM2, ENO2, SRMS, ELMOD1, BSG, CNNM4, PTGS2, C10orf90, PTHLH, TICRR, ADRA2B, PRDM1, PRKCD, RPSAP52, GGT8P, HDHD5, CTB-60B18.22, GUSB, LHB,
RP11-196G11.1, ADAMTS20, ERLIN1, LRIG1, POLR2A, C12orf42, ZNF653, GFRA2, SPATA31A3, NDRG1, GTPBP1, SNRNP200, CTB-60B18.6, ENO3, ARHGAP33, CGB2, P2RY11, IL33, ZNF395, LRRC8C, RET, SLC16A3, NSD2, MPP2, SLC35E4,
PRPH, ZP1, TRIM9, FANCA, BCKDK, ISM2, GIT1, PGF, TBCD, NT5E, CNTROB, F3, HILPDA, POLDIP3, SLC16A1, ABCF3, NOSTRIN, KRT8P32, BTG1, EEF1A2, TBC1D9B, PTPRH, NRF1, CRLF1, LPCAT1,
DNMBP, PPM1F, LMNB2, PRRC2A, HGS, CXorf65, PTPRF, HTR6, RP11-441M10.1, TREM1, FGFR1, GNAZ, MUC13, TCAP, ADGRG6, USP11, TMEM88, CA9, PYGO2, WDR33, MMP19, CCDC184, NAB2, TEKTIP1, NCOR2,
SUPT16H, PTBP1, HS3ST3A1, POLE, TUBGCP3, RASD2, FGF11, LYL1, CSNK1E, GS1-259H13.13, KDM3A, CNIH2, PRPF8, CSRNP1, CREG2, DLK1, PLAGL2, COX6A2, ITPR1, ASCL2, ILF3, GGT1, SLC25A42, PRR22, SLAMF9,
NIM1K, LINC03040, RCOR2, FAM13A, ESM1, CRTC2, CDON, IGLON5, LY6K, TEK, RNF31, TP73, BRPF1, ZNF574, CEP152, GNRH1, ZNF598, TNPO2, QRFP, IL17RC, TNNT3, TPBGL, RP11-77P16.3, CHST14, MTND2P19
